# PMC8649869-EMMM-13-e14351-s008.xlsx-Depleted Barcodes In IR CR-Common Elements In CR Toto IR Toto INSR

Organism: Homo sapiens
Source: Enrichr library Rummagene kinases
Set type: gene sets mined from supplementary tables of open-access papers
Resource: https://rummagene.com/

Genes (1290):
AADACL2, AADACL3, ABAT, ABCB5, ABCB7, ABCC12, ABCC4, ABCC8, ABCD1, ABCD2, ABCF1, ABHD13, ABHD3, ABL2, ABO, ACACA, ACADL, ACADS, ACADSB, ACOT4, ACOT7, ACOT8, ACOT9, ACOXL, ACSF2,
ACSM2A, ACSM2B, ACYP2, ADAM19, ADAM2, ADAM7, ADCK5, ADCY1, ADGRV1, ADHFE1, ADIPOQ, ADIPOR1, AFAP1L2, AGER, AGPAT2, AGPS, AHCY, AIFM3, AIRE, AKAP5, AKAP8, AKAP8L, AKR1B10, AKR1B15, AKR7A2,
AKR7A3, AKR7L, ALAS1, ALDH1L2, ALDH5A1, ALDOA, ALG10, ALG10B, ALG6, ALG9, ALK, ALKBH2, ALPK1, ALS2, AMD1, AMDHD1, AMPD3, AMT, AMY1A, AMY1B, AMY1C, AMY2A, AMY2B, ANG, ANKRD26,
ANPEP, AOC2, AOC3, APC, APCDD1, APEX2, APOA1, APOB, APOE, APOF, AQP7, AQP7B, AQP7P3, ARMH4, ARSI, ARSJ, ASPG, ASRGL1, ASXL3, ATAD3A, ATAD3B, ATAD3C, ATP13A4, ATP1A4, ATP1B1,
ATP23, ATP2A1, ATP4A, ATP4B, ATP5ME, ATP5MG, ATP5MGL, ATP6AP1, ATP6V0C, ATP6V1A, ATP6V1B2, ATP6V1D, ATP6V1E1, ATP6V1G1, ATP6V1G3, ATP6V1H, ATP8B2, ATPAF1, ATR, AVL9, AVPR1A, AZIN1, B3GALNT1, B3GALT5, B3GNT5,
B4GALT1, B4GALT5, B4GALT7, BAK1, BCL10, BCL2, BCO1, BCR, BDH1, BEST1, BHMT2, BIRC6, BLCAP, BLOC1S1, BLVRA, BMPR1A, BMPR1B, BORCS7, BPNT2, BRCA1, BTD, C5, CA11, CA14, CA6,
CA7, CA9, CABLES2, CACNA1B, CACNA1C, CACNA1F, CACNA1G, CACNA2D2, CACNA2D4, CACNG1, CACNG6, CACNG8, CAD, CADM3, CALM1, CALR, CAMK1G, CAMK2N1, CAMK2N2, CAMKV, CARD11, CASP3, CASS4, CAT, CATSPERG,
CAV1, CBR4, CBS, CBX2, CBX4, CBX5, CCDC136, CCDC90B, CCK, CCNB1, CCNB2, CCNB3, CCND1, CCNE1, CCNG1, CCNH, CCNK, CCNL2, CCNO, CCNT2, CCRL2, CCT7, CD22, CD24, CD28,
CD3D, CD40LG, CD46, CD47, CD69, CD7, CD70, CD79B, CD96, CDADC1, CDH11, CDH15, CDH16, CDH19, CDH22, CDH26, CDH5, CDIPT, CDK12, CDK13, CDK14, CDK20, CDK4, CDK5R1, CDK6,
CDK8, CDKL1, CDKN2C, CDON, CDS2, CEACAM16, CEACAM19, CEACAM20, CEACAM21, CEACAM3, CEACAM4, CEP43, CEPT1, CERKL, CERS1, CERS2, CHCHD3, CHCHD4, CHCHD7, CHD1, CHD2, CHD4, CHEK1, CHI3L1, CHIA,
CHIT1, CHKA, CHODL, CHORDC1, CHP1, CHRNB3, CHST1, CHST13, CHST4, CHST5, CHST6, CHST9, CKMT1A, CKMT1B, CLCN7, CLDN14, CLDN16, CLDN2, CLDN23, CLDN24, CLDN8, CLDND2, CLEC4F, CLEC4G, CLK2,
CLN8, CLP1, CLPX, CLRN2, CLYBL, CMTM4, CMTM6, CNDP2, CNGA4, CNIH3, CNTNAP4, COL25A1, COMT, COMTD1, COQ3, COX6C, COX7B2, COX8C, CRAT, CRK, CRYM, CRYZ, CSF1R, CSF2RA, CSF2RB,
CSMD1, CSNK2A2, CSPG5, CTNNB1, CTNS, CTPS2, CYP21A1P, CYP21A2, CYP26A1, CYP26C1, CYP2D6, CYP2D7, CYP2F1, CYP2F2P, CYP2S1, CYP2W1, CYP46A1, CYP4B1, CYP4F22, CYP51A1, CYYR1, DAGLA, DAO, DCBLD1, DCHS1,
DCLK2, DCTN1, DDAH1, DDR1, DDX28, DEGS2, DGAT1, DGKD, DHDDS, DLG4, DLST, DMAP1, DNAJC11, DNMT1, DNMT3B, DOK7, DOLK, DPEP1, DPEP2, DPYD, DSC2, DSC3, DUSP1, DUSP2, DVL1,
DVL1P1, EARS2, EBPL, ECE1, ECEL1, ECHDC2, ECHDC3, ECI1, EDA, EDAR, EDEM1, EDF1, EFNB1, EFNB3, EGFR, EIF2S1, ELOVL3, ELOVL7, ENDOG, ENHO, ENO1, ENO3, ENPP1, ENPP6, ENPP7,
EPGN, EPHA1, EPHA2, EPHA3, EPHA5, EPHB3, EPHB4, ERBB2, EVC2, EXOSC10, EXT1, F11R, FA2H, FADS3, FAH, FAM162A, FAM171B, FASTKD1, FCER2, FCGR2A, FCGR2B, FCGR2C, FCGRT, FCMR, FCRL6,
FCSK, FDXACB1, FES, FGFR2, FGFR4, FGR, FITM2, FKBP14, FLT4, FLVCR1, FMO2, FN3K, FPGS, FPGT, FRRS1, FTCD, FTSJ3, FUCA2, FXYD4, FXYD6, FXYD6P3, FYN, FZD10, FZD8, GABRB3,
GAK, GALC, GALNS, GALNT14, GALNT17, GALNT4, GALNTL5, GAP43, GAPDH, GAS1, GBA1, GBE1, GCK, GCKR, GCNT1, GDPD3, GGPS1, GGT1, GGT2P, GGT3P, GGT5, GGT6, GGT7, GGTLC1, GGTLC2,
GGTLC3, GHITM, GJB4, GK2, GLB1, GLB1L, GLB1L2, GLB1L3, GLDC, GLOD4, GLRA1, GLRX2, GLS2, GLT1D1, GLT6D1, GLT8D1, GLUD1, GLUD2, GLYR1, GMFG, GNG3, GNPAT, GNPDA2, GOT2, GP9,
GPC3, GPD1, GPD2, GPI, GPNMB, GPR107, GPR137C, GPX6, GRHPR, GRIA2, GRIN2B, GRIN3A, GRK4, GRPEL1, GSK3A, GSTA1, GSTA2, GSTA3, GSTA5, GSTK1, GSTO1, GSTO2, GTPBP3, GUCY1A1, GUCY1B1,
GUCY2F, GUK1, GXYLT2, H6PD, HACL1, HADH, HAGH, HAGHL, HASPIN, HAT1, HCK, HCRT, HDAC3, HDAC6, HDAC8, HDDC2, HECTD2, HERC2, HHATL, HIGD2A, HIGD2B, HK2, HLA-DOA, HLA-DQA1, HLA-DQA2,
HLA-DQB1, HLA-DQB2, HLCS, HMGCS2, HMOX1, HOGA1, HPDL, HPSE, HPSE2, HS3ST3A1, HS6ST3, HSCB, HSD11B1, HSD11B2, HSD17B13, HSD17B6, HSPA9, HSPB1, HUWE1, HYAL1, IBTK, IDH2, IDS, IFI27, IFI27L1,
IFI27L2, IFITM2, IFITM3, IFNAR1, IFNLR1, IGF2R, IGFBP1, IGSF1, IGSF11, IHH, IK, IL17RA, IL17RE, IL1R1, IL21R, IL22RA1, IL23R, IL2RA, IL4R, IMMT, ING4, INMT, INPP5E, IP6K1, IP6K3,
IPMK, IQGAP1, IRAK4, ITGA2B, ITGA4, ITGAE, ITGAL, ITGAX, ITM2B, ITPR2, IYD, JADE1, JPH3, JTB, KARS1, KAT6A, KCNA10, KCNA4, KCND1, KCNE1, KCNE3, KCNJ1, KCNJ15, KCNJ8, KCNK16,
KCNMB1, KCNN1, KCNN4, KCNQ3, KCNS3, KCTD13, KCTD15, KCTD16, KCTD18, KCTD19, KCTD21, KCTD9, KDM5A, KDM5C, KDM6B, KIR2DL1, KIR2DL2, KIR2DL3, KIR2DL4, KIR2DL5A, KIR2DL5B, KIR2DP1, KIR2DS1, KIR2DS2, KIR2DS3,
KIR2DS4, KIR2DS5, KIR3DL1, KIR3DL2, KIR3DL3, KIR3DP1, KIR3DS1, KL, KMO, KMT2E, KNCN, KPNB1, KRAS, KYAT1, L1CAM, L3MBTL2, LAIR1, LAIR2, LALBA, LARGE1, LAT, LATS2, LCTL, LDHA, LDLR,
LIMK2, LIPA, LIPE, LIPT1, LIPT2, LMBRD2, LMLN, LMNA, LMTK1, LPAR1, LPAR3, LPAR4, LPCAT1, LPGAT1, LPIN1, LPIN3, LRFN2, LRGUK, LRIG3, LRRC4, LRRTM2, LTA, LTA4H, LTK, LY6E,
LYG1, LYPD3, LYPLA2, LYRM2, LYZL1, LYZL2, LYZL6, MAGI1, MAGT1, MAK, MALT1, MAN1A1, MAN2B1, MANBA, MANEAL, MAP2K7, MAP3K10, MAP3K2, MAP3K20, MAP4K4, MAPK1, MAPK4, MAPK8, MAPK9, MAT1A,
MAVS, MBD5, MBL2, MBOAT7, MCAT, MCL1, MCUR1, MED14, MEGF10, MEGF11, MERTK, METTL17, METTL18, METTL2A, METTL2B, METTL3, METTL5, METTL6, MFRP, MFSD11, MGLL, MGST2, MICU2, MINPP1, MIX23,
MKNK1, MKNK2, MLANA, MLLT1, MMP17, MMUT, MOB1B, MOCS1, MOXD1, MPL, MPO, MPV17L2, MRM1, MRPL28, MRPL30, MRPL42, MRPL54, MRPL55, MRPS30, MRPS35, MRRF, MSH6, MSMO1, MTA1, MTA2,
MTERF1, MTF2, MTFMT, MTG2, MTHFD2, MTHFS, MTIF2, MTRF1, MTUS1, MTX1, MUC4, MUCL3, MUSK, MUTYH, MVD, MYLK, MYLK4, MYO3A, MYOF, MYORG, N4BP2, NAA35, NAA50, NAALADL2, NACA,
NAGS, NALCN, NAT10, NAT8, NAT8B, NAXE, NCEH1, NCR3, NDUFA10, NDUFA11, NDUFA13, NDUFA2, NDUFAF1, NDUFAF4, NDUFB7, NDUFB8, NDUFB9, NDUFC2, NDUFC2-KCTD14, NDUFS2, NDUFS5, NDUFS8, NDUFV2, NEDD4, NEK6,
NEK7, NEK8, NETO1, NFS1, NGFR, NHERF1, NINJ2, NIPSNAP3A, NIPSNAP3B, NKAIN3, NLN, NME1-NME2, NME2, NME2P1, NME5, NME7, NMNAT1, NMNAT3, NMRK1, NOMO1, NOMO2, NOMO3, NOS1, NOTCH2, NPC2,
NPR1, NPR2, NPRL2, NRBP1, NRN1L, NRSN2, NSUN2, NT5C2, NT5C3A, NUDT13, NUDT15, NUDT17, NUDT18, NUP210L, OCIAD1, OGFOD2, OGG1, OGT, OPA3, OR10A2, OR10A5, OR51F1, OR6C74, OR7E24, OXCT2,
OXSM, OXSR1, P2RX3, P2RX7, PACSIN2, PAFAH1B1, PAH, PAICS, PAQR5, PAQR8, PARP1, PARP14, PCBD1, PCDH1, PCDH17, PCDH18, PCDH9, PCYOX1, PCYT1B, PDCD1LG2, PDCD4, PDE11A, PDE1A, PDE1C, PDE4A,
PDE6A, PDE7B, PDE8B, PDHB, PDP1, PDPN, PFKFB2, PFKL, PFKM, PGAM1, PGAM4, PGD, PGGHG, PGLS, PGLYRP1, PGLYRP4, PGM5, PHB1, PHB2, PHF12, PHF19, PHF23, PHF5A, PHGDH, PHRF1,
PHYH, PHYHIPL, PHYKPL, PI4K2B, PI4KA, PIGH, PIGQ, PIGR, PIK3C2G, PIK3CB, PIK3R2, PIKFYVE, PILRB, PIM1, PIP4K2B, PKDCC, PKM, PKN1, PLA1A, PLA2G3, PLA2G4A, PLCB2, PLCB3, PLCD3, PLCL1,
PLCL2, PLCXD2, PLD1, PLK3, PLPPR5, PLXNB1, POC1B-GALNT4, POFUT3, POLR2A, POLR2E, POLR2F, PON2, PON3, PPA1, PPCS, PPIP5K2, PPM1E, PPP1R1B, PPP1R3A, PPP2R1A, PRDM10, PRDX1, PRDX2, PREB, PRELID1,
PRIMA1, PRKAB1, PRKAG1, PRKAR1B, PRKCA, PRKCD, PRKCH, PRKDC, PRKRA, PRMT3, PRMT5, PRMT7, PRODH2, PRP4K, PRPF31, PRPS1L1, PRRG1, PRRG2, PRRG4, PRSS21, PRTG, PSEN2, PSMA1, PSMA3, PSMA6,
PSMA7, PSMB2, PSMB4, PSMB6, PSTK, PTPRA, PTPRB, PTPRC, PTPRD, PTPRH, PTPRR, PTPRT, PTPRZ1, PTS, PTTG1IP, PWWP2B, PYCR3, QRSL1, QTRT1, RAB11A, RAB11B, RAB4B, RAD50, RAD54L2, RAF1,
RAPGEF1, RAPGEF4, RBP4, REEP2, RFK, RGCC, RHBDD1, RHOT2, RIOK1, RIOX2, RIPK3, RMDN3, RMND1, RNF130, ROBO1, ROCK1, RPL10A, RPL30, RPL5, RPS14, RPS27A, RPS6KA2, RPS6KB1, RPS6KC1, RPS6KL1,
RTN4IP1, RTP2, RUNX1, RUVBL2, RYK, RYR3, SACM1L, SAMM50, SATL1, SBK3, SCLY, SCN11A, SCN2A, SDC3, SDHA, SDK2, SELL, SFMBT2, SGF29, SHH, SIRT6, SKP2, SLC10A2, SLC10A6, SLC12A1,
SLC12A2, SLC12A3, SLC12A5, SLC12A6, SLC12A8, SLC13A4, SLC15A3, SLC16A1, SLC16A14, SLC1A1, SLC22A3, SLC22A5, SLC25A12, SLC25A2, SLC25A21, SLC25A29, SLC25A44, SLC25A5, SLC25A51, SLC25A52, SLC26A9, SLC2A10, SLC2A13, SLC2A14, SLC2A3,
SLC30A3, SLC30A4, SLC33A2, SLC34A2, SLC35A2, SLC35A3, SLC35B4, SLC35E2A, SLC35E2B, SLC35E3, SLC35F5, SLC36A1, SLC37A1, SLC38A5, SLC39A1, SLC39A10, SLC44A3, SLC46A3, SLC4A2, SLC4A5, SLC4A8, SLC5A2, SLC66A1, SLC6A1, SLC6A12,
SLC6A16, SLC6A20, SLC6A3, SLC6A7, SLC7A1, SLC7A13, SLC7A3, SLC8A3, SLC9A1, SLC9A4, SLC9A5, SLC9A7, SLC9A9, SLCO1B1, SLCO1B3, SLCO1B7, SLCO4A1, SMAD4, SMARCA2, SMNDC1, SMPD1, SMPD3, SMPDL3B, SMYD4, SNRPE,
SNX6, SOAT1, SOAT2, SOCS1, SOD1, SOD2, SPAG9, SPAM1, SPINT1, SPN, SPPL2B, SPRED1, SPRY4, SPTLC2, SRD5A2, SRD5A3, SRM, SRPK1, SRPK3, ST3GAL1, ST6GALNAC5, ST6GALNAC6, ST8SIA6, STARD10, STARD4,
STEAP2, STK11IP, STK25, STK3, STK32B, STK36, STK4, STYK1, SULF1, SULT1B1, SULT1C3, SULT1C4, SULT6B1, SUV39H1, SUZ12, SV2A, SYT14, TACSTD2, TADA2A, TAF1, TAF1L, TAF5, TARS1, TARS3, TAT,
TATDN3, TBCK, TBK1, TCN2, TDG, TDRD1, TDRD5, TECR, TENM1, TET2, TFB1M, TGFB3, TH, THAP12, THBD, THNSL2, THY1, TICAM2, TIMCC, TIMM10, TIMM23, TIMM23B, TJP2, TKFC, TLCD3A,
TLN1, TLR4, TLR7, TMC8, TMEM11, TMEM223, TMEM47, TMPRSS11A, TNFRSF10A, TNFRSF10B, TNFRSF10C, TNFRSF10D, TNFRSF11A, TNFRSF18, TNFSF4, TNKS2, TNRC18, TOMM22, TOMM34, TOMM70, TPH1, TPH2, TRAF4, TRIO, TRMT2B,
TRMT61A, TRPC7, TRPM1, TRPM2, TRPM5, TRPV3, TRPV4, TSPAN32, TSPAN7, TSPAN8, TSPO, TSSK4, TSSK6, TST, TTYH1, TUSC3, TXK, TXNDC15, UBA7, UBC, UBE2I, UGDH, UGGT2, UGT1A10, UGT1A7,
UGT1A8, UGT1A9, UGT2A3, UGT2B10, UGT2B11, UGT2B15, UGT2B17, UGT2B28, UGT2B4, UGT2B7, ULBP1, ULBP2, ULBP3, ULK2, ULK3, ULK4, UMOD, UPB1, UPP1, UQCR10, VAMP7, VAV3, VCAM1, VDAC1, VLDLR,
VPS4B, VRK1, VRK3, VSIR, WARS2, WHR1, WNT5A, WWTR1, XBP1, XYLT2, YME1L1, YPEL2, ZAP70, ZBED5, ZBTB17

Study: PMC8649869
